# HOXD8 (homeobox D8)

Organism: Homo sapiens
Source: ChEA3, GTEx co-expression library
Content: the 300 genes whose expression follows the factor's most closely across GTEx samples

Co-expressed genes (300):
HOXD3, HOXD4, HOXC6, HOXC5, HOXB7, PRKD3, STK3, HOXD9, DAB2, HOXA6, TTC28, MAP7D3, SEC11A, TEX41, RYK, LAPTM4A, ABRAXAS1, EPS8, RAB3IL1, CNTLN, IFT52, CCDC178, BNC2-AS1, TSHZ2, TMEM200B,
DNAJC5, ADAMTS5, CEP112, SUPT3H, KLHL20, CALHM2, FKBP7, SIRT1, LEPROT, SCAF8, HOXA10, EBF1, RARS2, NFATC4, LATS2, SMARCE1, RERG, RASSF8, HOXC-AS2, PDGFRB, ST13, NR2F2-AS1, HOXA7, PHF3, DMRT2,
EVC2, HOXC4, ATP11C, NRP1, TXNRD3, ADGRL4, LYRM4-AS1, NR2F2, OSR2, SETMAR, PRRX1, ARNT, GNG11, LINC01117, CEP57L1, SERPINF1, BNC2, LRRN4CL, TSPAN4, KCNJ1, DCP1B, TGFBR3, LINC01788, TMEM200A, PTGER3,
PIBF1, SPART, MXRA8, HELQ, TIMP2, HOXC9, TBC1D2B, SLC68A1, HOXC8, C2CD2L, GINM1, TMEM52B, DTWD1, PXDN, AHCTF1, HOXA-AS3, PABPC5, LINC02202, AFG2A, SAV1, C1GALT1C1L, IPO11, GABPA, KIRREL1, TMEM18,
SPART-AS1, PCDH18, SCML2, ZNF677, CDH16, NUDCD1, HCFC2, STAG1, WWC2-AS2, CRTAP, SLC22A2, ISLR, SORBS3, RIPOR3, IMMP2L, SIM1, SAMD12, ANGPTL2, ATP6V0D2, TRIM6, VAT1, FAM241A, PEAR1, INPP4B, LAMC1-AS1,
CLCNKB, CEP135, DDR2, AMMECR1L, EXT2, PPM1D, MORC4, TPD52, UBE2Q2P1, ZMYM1, ANKAR, CYYR1, MED12, FXYD2, OSBPL10, TMEM135, PCDHB2, EVC, DYNC2H1, ATP6V1G3, TMEM72, CAMK1D, OSBPL2, RPL23, SMAD5,
INVS, TMEM213, ADGRA2, SCML1, PHOSPHO2, EHD2, UBA2, TBC1D19, LINC00924, FMO1, WT1, IFT74, CFAP97, CEP120, GOLGA6L4, POLK, ATRAID, CYP20A1, HOXC-AS3, DDX50, PAX2, FBXL7, GSC, RAP1GAP2, ZNF311,
LIMA1, SLC24A1, STOX2, SYTL4, BICC1, PTH1R, SNTB2, RBM43, TGFBR2, HOXC-AS1, BOD1, JRKL, DNM3OS, DENND11, ADAMTS9-AS2, KATNA1, PDGFRA, INHBB, ROGDI, TAF2, ADAMTS12, TPT1, MSH6, NID1, RAB39B,
DCAF10, ZNF618, ATP6V0E2, SNX9, TULP3, SRPX, SH3BP5, LAMC1, ELK3, GLG1, ZMYM5, OLFML3, RAB13, MIR600HG, RBM7, RAP1B, COMMD6, WARS2, CCDC59, DET1, SYT17, EEF1A1, MARCHF9, PRKD1, RPS20,
NUP107, HOXA11, KIAA0319, LMTK2, CRIM1, DIPK2B, LGALS1, TCF7L1, PITPNM1, MMRN2, LINC01020, HOXA9, NSA2, NUP160, PARD3B, CDKN1C, GARRE1, PARP11, CDK15, CD99, PPIL4, FOXI1, PANX2, SOX13, LINC01142,
EGFLAM, CHST14, SHOX2, ARAP2, PRKAA1, HMGXB4, AXL, LMTK3, HNMT, ARID5B, ANXA5, POLR3C, HOXB-AS1, EIPR1, TTC27, TMEM174, SLC16A4, CAVIN1, L3HYPDH, VPS26B, EBF3, HOXA10-AS, NUP54, COL6A2, ASXL1,
KIF21A, SP3, CCDC50, SLC12A3, STK32B, ICE2, ZNF891, AGTR1, SYDE1, RIMKLA, CD276, LRRC8C, BRINP3, SVIL-AS1, TCEAL9, SEPTIN10, EIF2D, SPAAR, MMP14, ARHGEF4, MANEAL, ATP13A2, POGLUT3, UTP20, ANGPT4
